Organism: Homo sapiens
Source: Harmonizome dataset TargetScan Predicted Conserved microRNA Targets
Set type: microRNA
Association: target gene-microRNA associations predicted using conserved miRNA seed sequences
Measurement: association by computational motif search

Genes (311):
MICU3 PEX2 TAF5L LRP1B GATAD2B PRDM4 SEMA4F MAPKAPK3 PLA2G12A SATB2 CHD1 EIF3A HMGCS1 TMEM47 ZBTB34 IKZF2 PNN UBE2L3 ZBTB20 SCP2 CBLL1 SLC4A1 RFESD CLMN HOXD3
TRMT2B AKIRIN2 ZNF175 CACHD1 DNAJB14 U2SURP ARHGAP23 MMP8 NOX1 EPHA5 LEPROTL1 PDK4 PKNOX1 ADRB1 UBE2B RCOR3 PRPF38A ELAVL4 SHISA6 BAMBI CHD5 MAFB ERRFI1 WDR59 HPSE
KRR1 SLC71A2 TMEM170B ZC3H7A SYNC OCLN PSD3 MIA3 SULF1 CNOT1 CELF2 QSOX2 GADD45A NEGR1 SERTAD2 RBPMS2 SLC6A1 ZFYVE28 ANKRD40 USP7 IPO9 PARP1 WAS UBE4B GRPEL2
STXBP5L PI4KB TMEM106B PAQR8 GPR85 GALNT1 GRAMD1C TMEM220 SREK1IP1 RBM17 MMS22L TRERF1 GLI3 TRAPPC6B ROBO2 STK16 SERBP1 ERBB3 TNNI2 RDX ZNF233 CC2D2B GRIA1 NXPH1 SKP1
YTHDC1 RBM19 CEP70 AZIN1 LURAP1 MSANTD2 HHLA2 ICA1L DCLK1 INSR GABPA NFKB2 DCK NR3C1 MTDH FAM3C CSRNP2 RBM12 COIL PTPN3 TIA1 CPSF6 MACROD2 POU3F1 MPHOSPH8
DENND4B SOX14 PTPRD AQP4 TP53BP2 DESI2 DMD HYDIN MED8 RCHY1 SOX11 CDK5R1 STRN3 DAZ4 ERO1A DAZ2 DAZ3 DAZ1 CAND1 SRSF1 HOXB8 PTCH1 NEK7 CCNF IL6R
OLIG3 ACO2 TAF11 DNAJB1 HNRNPA2B1 CYTH3 ZCCHC14 TCEA1 TAB3 FNDC5 ACSL3 PTPRJ DENR CDK14 SH2B3 PPP2R5E GSE1 COMMD10 UBE2G1 TLE4 HES5 SLC60A1 CTDSP1 ABCE1 PIGM
RAB11FIP4 YTHDF3 NEK6 TXNRD1 IL15RA TBC1D20 CLDN12 TENT4B KMT2A MAP4 GSPT1 AJUBA CCSER2 ZNF281 CDK19 ZDHHC20 HYCC2 SELENOS PHIP RBM27 ACADSB SLC6A4 SGTB CAMK2B PHB1
DCAF12 DCC CALCRL DLC1 RPGRIP1L SPTLC2 SLC39A9 KY AGO1 AKAP19 HUWE1 LCORL SMG1 MBD6 TLX2 GPR180 ARK2C KLF3 ZFAND5 AMOT FOXO4 SAE1 ARF6 ELAPOR2 CAPRIN1
RCVRN FAM20B ATG12 RSU1 PPP1R9A AFDN GREM2 CCDC71L ZNF527 LTN1 SCRN1 LUC7L3 REPS2 ZMYM2 ARFGEF3 RTN4RL1 ATP2B4 PRKCA LINC02898 FGF9 C11orf87 CSMD2 NAA50 FZD3 BCAT1
XIAP RC3H1 RMDN1 SOX4 DCX BCL11A C1GALT1 STX16 PARVA NCMAP RALGAPB AAK1 PTP4A1 CLYBL ANKRD12 AFF2 SHC3 ABL2 HYCC1 SLAIN2 RAB14 TFAP2B DCP1A LARP4 RBM33
BTG1 THRB EIF4E3 PDK1 RUNX1T1 SMC1A KIAA0232 DHDDS RETREG2 PHACTR2 MCTS1 SPRY3 SLC12A2 APPL1 SMCR8 FAXC BCLAF1 ZNF652 ST8SIA1 WSCD2 CIT MACC1 INO80D COX18 PCGF3
SAP30L ZNF24 ZNF618 EPM2AIP1 ITPRIPL2 TNPO1 ZNF148 WASF2 CUL3 CTSV TNRC6B

Set: hsa-miR-500a
microRNA 500a. microRNAs (miRNAs) are short (20-24 nt) non-coding RNAs that are involved in post-transcriptional regulation of gene expression in multicellular organisms by affecting both the stability and translation of mRNAs. miRNAs are transcribed by RNA polymerase II as part of capped and polyadenylated primary transcripts (pri-miRNAs) that can be either protein-coding or non-coding. The primary transcript is cleaved by the Drosha ribonuclease III enzyme to produce an approximately 70-nt stem-loop precursor miRNA (pre-miRNA), which is further cleaved by the cytoplasmic Dicer ribonuclease to generate the mature miRNA and antisense miRNA star (miRNA*) products. The mature miRNA is incorporated into a RNA-induced silencing complex (RISC), which recognizes target mRNAs through imperfect base pairing with the miRNA and most commonly results in translational inhibition or destabilization of the target mRNA. The RefSeq represents the predicted microRNA stem-loop. [provided by RefSeq, Sep 2009] (NCBI Entrez Gene Database, 574502)
Link: http://www.targetscan.org/cgi-bin/targetscan/vert_70/targetscan.cgi?mirg=hsa-miR-500a
